Organism: Homo sapiens
Source: Harmonizome dataset TargetScan Predicted Conserved microRNA Targets
Set type: microRNA
Association: target gene-microRNA associations predicted using conserved miRNA seed sequences
Measurement: association by computational motif search

Genes (7):
- GSK3B (glycogen synthase kinase 3 beta)
- FAAP20 (FA core complex associated protein 20)
- CACNA1C (calcium voltage-gated channel subunit alpha1 C)
- MN1 (MN1 proto-oncogene, transcriptional regulator)
- MYRIP (myosin VIIA and Rab interacting protein)
- CCM2L (CCM2 like scaffold protein)
- DDX3X (DEAD-box helicase 3 X-linked)

Gene set: hsa-miR-4440
Link: http://www.targetscan.org/cgi-bin/targetscan/vert_70/targetscan.cgi?mirg=hsa-miR-4440
